Organism: Bos taurus
Source: Gene Ontology annotations
Aspect: molecular function
Evidence codes: IBA biological aspect of ancestor; IEA electronic annotation; ISS sequence or structural similarity

Genes annotated directly (7):
- A0A3Q1M862: enables, IEA; IBA
- ANAPC11 (anaphase promoting complex subunit 11): enables, IEA; IBA
- DCUN1D1: enables, IBA; IEA
- DCUN1D2: enables, IBA; IEA
- DCUN1D3: enables, ISS; IBA; IEA
- DCUN1D5: enables, ISS; IBA; IEA
- KLHL36 (kelch like family member 36): enables, IBA; IEA

Genes annotated directly: enables, IEA (7):
- A0AAA9TGT8
- KCTD17 (potassium channel tetramerization domain containing 17)
- KCTD6 (potassium channel tetramerization domain containing 6)
- KCTD9 (potassium channel tetramerization domain containing 9)
- KLHL21 (kelch like family member 21)
- KLHL9 (kelch like family member 9)
- RNF7 (ring finger protein 7)

Genes annotated directly: enables, IBA (5):
CCDC22, KCTD2, KCTD5, LOC112448833, SKP1

GO term: cullin family protein binding
Binding to a member of the cullin family, hydrophobic proteins that act as scaffolds for ubiquitin ligases (E3).
Identifier: GO:0097602
Parent terms: is a protein binding
